# UDP-glucuronate metabolic process

Organism: Rattus norvegicus
Source: Gene Ontology annotations
Aspect: biological process
Evidence codes: ISO sequence orthology

The chemical reactions and pathways involving UDP-glucuronate, a substance composed of glucuronic acid in glycosidic linkage with uridine diphosphate.

Genes annotated directly (1):
- Csgalnact1 (chondroitin sulfate N-acetylgalactosaminyltransferase 1): involved in, ISO

Further genes annotated to more specific terms (1):
Ugdh

Identifier: GO:0046398
Synonyms: UDP-glucuronate metabolism
Parent terms: is a nucleotide-sugar metabolic process; is a carboxylic acid metabolic process
Child terms with annotated genes: UDP-glucuronate biosynthetic process (1)
